Organism: Schizosaccharomyces pombe
Source: Gene Ontology annotations
Aspect: biological process
Evidence codes: IC inferred by curator; IEA electronic annotation

Genes annotated directly (2):
- met26 (homocysteine methyltransferase Met26): involved in, IEA
- SPOM_SPAC57A7.07C (homocysteine methyltransferase): involved in, IC

GO term: L-methionine salvage
Any process that generates L-methionine from derivatives of it, without de novo synthesis.
Identifier: GO:0071267
Parent terms: is a amino acid salvage; is a L-methionine biosynthetic process
